monocyte chemotaxis
Mus musculus, Gene Ontology annotations

The movement of a monocyte in response to an external stimulus.

Identifier: GO:0002548
Parent terms: is a leukocyte chemotaxis; is a mononuclear cell migration; is a myeloid leukocyte migration
Aspect: biological process
Evidence codes: IBA biological aspect of ancestor; IDA direct assay; IEA electronic annotation; IMP mutant phenotype; ISO sequence orthology; ISS sequence or structural similarity

Genes annotated directly (8):
- Tnfsf11 (tumor necrosis factor (ligand) superfamily, member 11): involved in, IEA; ISO
- Ccl12 (C-C motif chemokine ligand 12): involved in, IDA PMID:8996246
- Pdgfb (platelet derived growth factor subunit B): involved in, ISS; ISO
- Myo9b (myosin IXb): acts upstream of or within, IMP PMID:20566876
- Cxcl17 (C-X-C motif chemokine ligand 17): involved in, IEA
- Ccl3 (C-C motif chemokine ligand 3): involved in, ISS
- Ccr2 (C-C motif chemokine receptor 2): acts upstream of or within, IMP (occurs in small intestine lamina propria) PMID:23913046
- Lgals3 (lectin, galactose binding, soluble 3): involved in, IBA; ISO

Genes annotated directly: involved in, ISO (7):
Flt1, Ccl26, Ccr1, Rps19, Calca, Ccr1l1, Ccl2

Genes annotated directly: involved in, ISS; IEA; ISO (5):
- Ptpro (protein tyrosine phosphatase receptor type O)
- Anxa1 (annexin A1)
- Gpr35 (G protein-coupled receptor 35)
- Msmp (microseminoprotein, prostate associated)
- Ctsg (cathepsin G)
